Organism: Dictyostelium discoideum
Source: Gene Ontology annotations
Aspect: molecular function
Evidence codes: IBA biological aspect of ancestor; IEA electronic annotation; ISS sequence or structural similarity

Genes annotated directly (1):
- ppa1 (inorganic pyrophosphatase): enables, IEA; ISS; IBA

GO term: inorganic diphosphate phosphatase activity
Catalysis of the reaction: diphosphate + H2O = H+ + 2 phosphate.
Identifier: GO:0004427
Synonyms: inorganic diphosphatase activity
Parent terms: is a pyrophosphatase activity
